Gene set: regulation of transcription by glucose (GO:0046015)
Species: Drosophila melanogaster
Database: FlyEnrichr library GO Biological Process GeneRIF Predicted zscore
Set type: genes predicted for the term from their co-expression with genes already linked to it

Genes (85):
- Abl (Abl tyrosine kinase)
- Als2 (Amyotrophic lateral sclerosis 2)
- Apc (APC-like)
- Atg2 (Autophagy-related 2)
- babo (baboon)
- Bruce (BIR repeat containing ubiquitin-conjugating enzyme)
- bun (bunched)
- C3G (C3G guanyl-nucleotide exchange factor)
- cbt (cabut)
- CG42637 (uncharacterized protein)
- cher (cheerio)
- CHES-1-like (Checkpoint suppressor 1-like)
- cnc (cap-n-collar)
- CrebA (Cyclic-AMP response element binding protein A)
- CrebB (Cyclic-AMP response element binding protein B)
- Crtc (CREB-regulated transcription coactivator)
- Csk (C-terminal Src kinase)
- Dhc64C (Dynein heavy chain 64C)
- dia (diaphanous)
- dl (dorsal)
- Dscam1 (Down syndrome cell adhesion molecule 1)
- Dys (Dystrophin)
- Fak (Focal adhesion kinase)
- fog (folded gastrulation)
- fray (frayed)
- fwd (four wheel drive)
- Gprk2 (G protein-coupled receptor kinase 2)
- Gyc76C (Guanylyl cyclase at 76C)
- Hcs (Holocarboxylase synthetase)
- HDAC4 (Histone deacetylase 4)
- Hipk (Homeodomain interacting protein kinase)
- Hnf4 (Hepatocyte nuclear factor 4)
- IP3K2 (Inositol 1,4,5-triphosphate kinase 2)
- Ire1 (Inositol-requiring enzyme-1)
- Itpr (Inositol 1,4,5,-trisphosphate receptor)
- kay (kayak)
- Kdm2 (Lysine demethylase 2)
- kibra (kibra)
- klar (klarsicht)
- kst (karst)
- kuz (kuzbanian)
- l(2)gd1 (lethal (2) giant discs 1)
- larp (La related protein)
- mbc (myoblast city)
- Mbs (Myosin binding subunit)
- Mondo (mondo)
- MTF-1 (Metal response element-binding Transcription Factor-1)
- Myd88 (Myd88)
- Orai (orai)
- PAPLA1 (Phosphatidic Acid Phospholipase A1)
- par-1 (par-1)
- Pcf11 (Pcf11 cleavage and polyadenylation factor subunit)
- pes (peste)
- PGRP-LC (Peptidoglycan recognition protein LC)
- pigs (pickled eggs)
- pnr (pannier)
- poe (purity of essence)
- PolQ (DNA polymerase theta)
- puc (puckered)
- raw (raw)
- Rbcn-3A (Rabconnectin-3A)
- RhoGEF2 (Rho guanine nucleotide exchange factor 2)
- rictor (rapamycin-insensitive companion of Tor)
- rno (rhinoceros)
- Sara (Smad anchor for receptor activation)
- SCAR (SCAR)
- Sec16 (Secretory 16)
- shn (schnurri)
- Sik3 (Salt-inducible kinase 3)
- Slik (Sterile20-like kinase)
- Snoo (Sno oncogene)
- spen (split ends)
- spg (sponge)
- SREBP (Sterol regulatory element binding protein)
- Su(dx) (Suppressor of deltex)
- subdued (subdued)
- Sulf1 (Sulfated)
- Sur (Sulfonylurea receptor)
- mTor (mechanistic Target of rapamycin)
- trio (trio)
- trr (trithorax-related)
- wge (winged eye)
- Wnk (Wnk kinase)
- wts (warts)
- yata (yata)
